# cerebral cortex development

Organism: Mus musculus
Source: Gene Ontology annotations
Aspect: biological process
Evidence codes: IBA biological aspect of ancestor; IDA direct assay; IEA electronic annotation; IEP expression pattern; IGI genetic interaction; IMP mutant phenotype; ISO sequence orthology; ISS sequence or structural similarity

The progression of the cerebral cortex over time from its initial formation until its mature state. The cerebral cortex is the outer layered region of the telencephalon.

Genes annotated directly (80):
- Afdn (afadin, adherens junction formation factor): acts upstream of or within, IGI with Emx1 PMID:25100583; IMP PMID:25100583
- Akirin2 (akirin 2): involved in, IMP PMID:27871306
- Ascl1 (achaete-scute family bHLH transcription factor 1): acts upstream of or within, IMP (results in development of cerebral cortex) PMID:17678855
- Aspm (abnormal spindle microtubule assembly): acts upstream of or within, IMP PMID:24220505
- Atg7 (autophagy related 7): acts upstream of or within, IMP (results in development of cerebral cortex) PMID:16625205
- Atoh1 (atonal bHLH transcription factor 1): acts upstream of or within, IMP (results in development of cerebral cortex) PMID:16325379
- Atp1a3 (ATPase, Na+/K+ transporting, alpha 3 polypeptide): acts upstream of or within, IMP PMID:23527305 | involved in, IEA
- Bax (BCL2-associated X protein): acts upstream of or within, IMP (results in development of bed nucleus of stria terminalis) PMID:15342910
- Bbs1 (Bardet-Biedl syndrome 1): acts upstream of or within, IMP PMID:18032602
- Bbs2 (Bardet-Biedl syndrome 2): acts upstream of or within, IMP PMID:18032602
- Bbs4 (Bardet-Biedl syndrome 4): acts upstream of or within, IMP PMID:18032602
- Bloc1s2 (biogenesis of lysosomal organelles complex-1, subunit 2): involved in, IMP PMID:27719760
- Btbd3 (BTB domain containing 3): involved in, IMP PMID:24179155; IBA
- Ccdc39 (coiled-coil domain containing 39): acts upstream of or within, IMP PMID:34992132
- Ccdc85c (coiled-coil domain containing 85C): involved in, IMP PMID:22056358
- Cdh2 (cadherin 2): acts upstream of or within, IGI with Emx1 PMID:25100583
- Cdk5 (cyclin dependent kinase 5): acts upstream of or within, IMP PMID:9698328
- Cdon (cell adhesion associated, oncogene regulated): acts upstream of or within, IMP (results in development of cerebral cortex) PMID:16648472
- Celf1 (CUGBP, Elav-like family member 1): acts upstream of or within, IMP (occurs in neocortex) PMID:32245946
- Cep120 (centrosomal protein 120): acts upstream of or within, IMP PMID:17920017
- Col3a1 (collagen, type III, alpha 1): involved in, IMP PMID:21768377
- Crk (Crk proto-oncogene, adaptor protein): acts upstream of or within, IGI with Crkl PMID:19074029 | involved in, IEA
- Crkl (Crk like proto-oncogene, adaptor protein): acts upstream of or within, IGI with Crk PMID:19074029 | involved in, IEA
- Dicer1 (dicer 1, ribonuclease type III): acts upstream of or within, IMP (results in development of cerebral cortex) PMID:18997113
- Emx1 (empty spiracles homeobox 1): acts upstream of or within, IGI with Emx2 (results in development of cerebral cortex) PMID:12764040; IMP (results in development of cerebral cortex) PMID:16892058; IGI with Afdn PMID:25100583; IGI with Cdh2 PMID:25100583
- Emx2 (empty spiracles homeobox 2): acts upstream of or within, IGI with Emx1 (results in development of cerebral cortex) PMID:12764040
- Eomes (eomesodermin): involved in, IMP PMID:30186101
- Fat4 (FAT atypical cadherin 4): involved in, IMP PMID:19506035
- Filip1 (filamin A interacting protein 1): acts upstream of or within, IMP PMID:26655467
- Fktn (fukutin): acts upstream of or within, IMP PMID:29360985
- Fos (Fos proto-oncogene, AP-1 transcription factor subunit): involved in, ISO; IEA
- Foxg1 (forkhead box G1): acts upstream of or within, IDA PMID:22726835
- Gabrb3 (GABRB3, gamma-aminobutyric acid type A receptor subunit beta 3): acts upstream of or within, IMP PMID:29086765
- Grin1 (glutamate receptor, ionotropic, NMDA1 (zeta 1)): acts upstream of or within, IMP (results in development of barrel cortex) PMID:10963597; IMP (results in development of barrel cortex) PMID:12657691
- Hif1a (hypoxia inducible factor 1, alpha subunit): acts upstream of or within, IMP (results in development of cerebral cortex) PMID:12972594
- Kif14 (kinesin family member 14): involved in, IMP PMID:23308235; IBA
- Kif26a (kinesin family member 26A): involved in, IEA; ISO
- Lhx2 (LIM homeobox protein 2): acts upstream of or within, IMP PMID:19820705 | involved in, IMP PMID:26371318; IMP PMID:28053041
- Lrp6 (low density lipoprotein receptor-related protein 6): acts upstream of or within, IMP (results in development of cerebral cortex) PMID:16920270
- Mcph1 (microcephaly, primary autosomal recessive 1): acts upstream of or within, IMP (results in development of cerebral cortex) PMID:21947081 | involved in, IEA
- Mdk (midkine): involved in, IEP PMID:10096022
- Mgarp (mitochondria localized glutamic acid rich protein): involved in, IMP PMID:24323429
- Mkks (McKusick-Kaufman syndrome): acts upstream of or within, IMP PMID:18032602
- Nars1 (asparaginyl-tRNA synthetase 1): involved in, IEA; ISO
- Ncapd3 (non-SMC condensin II complex, subunit D3): involved in, IMP PMID:25474630
- Ncapg2 (non-SMC condensin II complex, subunit G2): involved in, IMP PMID:25474630
- Ncaph2 (non-SMC condensin II complex, subunit H2): involved in, IMP PMID:25474630
- Nde1 (nudE neurodevelopment protein 1): acts upstream of or within, IGI with Pafah1b1 PMID:18469343 | involved in, IEA; ISO
- Nf1 (neurofibromin 1): acts upstream of or within, IMP (results in development of neocortex layer) PMID:11297510
- Nfix (nuclear factor I/X): involved in, IMP PMID:18477394
- Nr2e1 (nuclear receptor subfamily 2, group E, member 1): acts upstream of or within, IMP (results in development of cerebral cortex) PMID:11997145; IMP (results in development of anterior commissure) PMID:12527005; IMP (results in development of piriform cortex) PMID:12527005; IMP (results in development of cortical layer II) PMID:12527005; 8 more
- Nsun5 (NOL1/NOP2/Sun domain family, member 5): involved in, IMP PMID:31462248
- Ntrk2 (neurotrophic tyrosine kinase, receptor, type 2): involved in, IMP PMID:15372074
- Pafah1b1 (platelet-activating factor acetylhydrolase, isoform 1b, subunit 1): acts upstream of or within, IMP PMID:11344260; IGI with Nde1 PMID:18469343 | involved in, IEA; ISO
- Pals1 (protein associated with LIN7 1, MAGUK family member): involved in, IMP PMID:20399730
- Pax5 (paired box 5): acts upstream of or within, IMP PMID:23349049
- Pax6 (paired box 6): involved in, IMP PMID:30186101
- Phactr1 (phosphatase and actin regulator 1): involved in, IMP PMID:30256902
- Plcb1 (phospholipase C, beta 1): involved in, IMP PMID:11224545
- Psen1 (presenilin 1): acts upstream of or within, IMP PMID:16079160
- Ptprs (protein tyrosine phosphatase receptor type S): acts upstream of or within, IMP (results in development of cerebral cortex) PMID:15842738
- Reln (reelin): acts upstream of or within, IMP PMID:21491433 | involved in, IEA
- Smc2 (structural maintenance of chromosomes 2): involved in, IMP PMID:25474630
- Smc4 (structural maintenance of chromosomes 4): involved in, IMP PMID:25474630
- Smo (smoothened, frizzled class receptor): acts upstream of or within, IMP PMID:23680462
- Sox2 (SRY (sex determining region Y)-box 2): acts upstream of or within, IMP (results in development of cerebral cortex) PMID:15240551; IMP (results in development of corpus striatum) PMID:15240551
- Tacc1 (transforming, acidic coiled-coil containing protein 1): acts upstream of or within, IMP PMID:17920017 | involved in, IEA
- Tacc2 (transforming, acidic coiled-coil containing protein 2): acts upstream of or within, IMP PMID:17920017 | involved in, IEA
- Tacc3 (transforming, acidic coiled-coil containing protein 3): acts upstream of or within, IMP PMID:17920017 | involved in, IEA
- Tbr1 (T-box brain transcription factor 1): involved in, IMP PMID:30186101; IEA
- Tfap2c (transcription factor AP-2, gamma): acts upstream of or within, IMP (results in development of cortical layer II) PMID:19749747; IMP (results in development of cortical layer III) PMID:19749747; IMP (results in development of occipital cortex) PMID:19749747
- Tsc1 (TSC complex subunit 1): acts upstream of or within, IMP PMID:17522300
- Tuba1a (tubulin, alpha 1A): involved in, IMP PMID:22101068; IMP PMID:31386652
- Tubb2a (tubulin, beta 2A class IIA): involved in, IMP PMID:31386652
- Tubb2b (tubulin, beta 2B class IIB): involved in, IMP PMID:31386652
- Ulk4 (unc-51-like kinase 4): acts upstream of or within, IMP PMID:34235142
- Wdr47 (WD repeat domain 47): acts upstream of or within, IMP (occurs in cortical plate) PMID:29078390; IMP (occurs in brain) PMID:29078390
- Wdr62 (WD repeat domain 62): involved in, ISS; ISO
- Ywhae (tyrosine 3-monooxygenase/tryptophan 5-monooxygenase activation protein, epsilon polypeptide): acts upstream of or within, IMP (results in development of cerebral cortex) PMID:12796778
- Zbtb18 (zinc finger and BTB domain containing 18): acts upstream of or within, IMP PMID:19409883

Genes annotated directly: involved in, IEA (15):
- Atic (5-aminoimidazole-4-carboxamide ribonucleotide formyltransferase/IMP cyclohydrolase)
- Bnip3 (BCL2/adenovirus E1B interacting protein 3)
- Csnk2a1 (casein kinase 2, alpha 1 polypeptide)
- Dmd (dystrophin, muscular dystrophy)
- Foxp2 (forkhead box P2)
- Gart (phosphoribosylglycinamide formyltransferase)
- Kcna2 (potassium voltage-gated channel, shaker-related subfamily, member 2)
- Ncoa1 (nuclear receptor coactivator 1)
- Nefl (neurofilament, light polypeptide)
- Npy (neuropeptide Y)
- Ppp1r9b (protein phosphatase 1, regulatory subunit 9B)
- Slc2a1 (solute carrier family 2 (facilitated glucose transporter), member 1)
- Slc38a2 (solute carrier family 38, member 2)
- Trappc9 (trafficking protein particle complex 9)
- Xab2 (XPA binding protein 2)

Further genes annotated to more specific terms (53):
Pex13, Nkx2-1, Cdk5r1, Disc1, Pou3f2, Lamb1, Egfr, Pofut3, Mboat7, Adat2, Rtn4, Sun1, Adat3, Pex5, Gsk3b, Slit2, Syne2, Dab2ip, Fbxo45, Pou3f3, Rhoa, Htr6, Zmiz1, Cdk5r2, Bhlhe22,
Dab1, Ndel1, Dixdc1, Ctnnb1, P2ry12, Arx, Adgrg1, Tra2b, Nr2f1, Gli3, Rac1, Srgap2, Dmrta2, Cx3cr1, Dcx, Bmerb1, Lhx6, Robo1, Lrp8, Cul5, Ccdc141, Fgfr1, Fgf13, Rnf7, Mdga1,
Sun2, Efhc1, Socs7

Identifier: GO:0021987
Parent terms: is a animal gross anatomical part developmental process; part of pallium development
Child terms with annotated genes: cerebral cortex cell migration (58); cerebral cortex regionalization (9); superior temporal gyrus development (1)
